# HNF4A (hepatocyte nuclear factor 4 alpha)

Organism: Homo sapiens
Source: ChEA3 tissue library, brain
Content: genes co-expressed with the factor in samples of this tissue

Co-expressed genes (300):
RP11-749H20.3, GALR1, CA5A, HTN1, ADH4, AMD1P4, CFAP69, TECRL, TNFRSF9, F2RL3, COLEC11, DELEC1, ALPK1, RNF125, PRRG4, TRIM72, MCOLN3, SLC30A2, PDE6A, TOGARAM2, CPN2, LRRC74B, KLRK1, RP11-286N22.8, TPH2,
KLRD1, RP11-157L3.11, AP002962.1, NIBAN3, SLC5A1, CA5B, TCF23, C2orf81, CASP14, IKZF3, NCMAP, CTCFL, DAAM1, SACK1F, LINC02898, RP11-568K15.1, KCNK6, CABP4, CTC-281F24.3, ZC3H11D, PARP15, DYNAP, MARCKSL1P2, KIR3DX1, RP11-153M7.3,
ADGRE2, ZNF793, ACOXL, SHISAL2A, RP11-455G16.1, TMEM236, SLC22A25, RP11-44F14.1, NXNL2, SLFN12L, GSTO2, EFCAB3, GGT6, RDH16, ZNF66, C5AR2, CRACR2A, BSND, POU2F3, FOXL2NB, ACSM2A, TRAPPC3L, PKD1L2, FFAR2, CATSPERB,
RP1-76C18.1, TMEM154, SOX4, MYOM3, ATP8B3, RP11-15G8.1, HTRA4, AKR1B15, TEX35, TMPRSS11B, GCSAML, POU5F2, AGGF1P8, TLCD2, NANOG, IL21R, TCAF2, TMEM40, LDHAL6CP, UGT2A1, SPATA6L, GBP4, PLIN5, PTGIR, HELB,
DPYSL2, AL365202.1, UGT1A1, TMEM33, ACVR2A, GSDMA, KCNMB1, RP11-153I24.5, SLC25A45, CYP1A2, ARID2, CASP2, ITK, AICDA, REXO1L1P, FAM227A, CCL28, CYSLTR1, MCOLN2, MDM4, MAP1B, CCDC122, TRIM38, GSG1, SPN,
ZNF557, NECTIN4, PRDM14, KCNA7, KCNE4, C4BPB, SH2D6, ZNF333, OPRD1, SRSF6, TRA2A, HCAR1, PAN3, CSNK1A1, IYD, AC109486.1, CCDC38, NPAP1, PLA2G2D, TLK1, GADL1, FOXP1, LCLAT1, RP5-1000K24.2, OPRM1,
AC005176.2, ADGRF1, CYSLTR2, PINLYP, VNN3P, EPPIN, PNLIPRP1, C1orf56, ASB4, HYKK, CHRM5, ANKS4B, LY9, NHSL1, SRSF3, GCNT3, SEC14L6, C4orf36, RAD52, OR7D2, ZNF286A, CLLU1, TAC4, TIGD1, LCOR,
TMEM213, FCRL2, CTD-3107M8.1, ZNF891, USHBP1, LILRA2, CHST12, SERPINA10, CYP4F3, RP11-307A17.2, HNRNPA1P54, GRM6, HTN3, KCNH6, POTEC, CHP2, ZNF969P, FBXO48, NOTO, SAG, NOX5, CIROZ, PTPN7, LECT2, XPNPEP3,
C1orf167, RP11-484L7.2, EMX2, PGBD4, PCBD2, FAM221A, TNIP3, OLA1P3, CD3G, CORIN, RP11-358L22.2, HSD17B13, ZNF674, CTD-2521M24.4, GTF2IP7, RNF223, NUDT19, AC008565.1, CLN3, RP11-484L7.1, TCAM1P, TMPRSS4, HNRNPH1, CCDC169, NPFFR1,
HRH4, ZNF665, OCLN, FYB2, IDO2, SCRG1, HSD17B2, EYS, MDS2, LPIN3, MEFV, SH2D3A, ANKLE1, AGO3, TSLIG3C, GABPB2, KYNU, CLEC4C, ACKR2, CHST5, RP11-453N18.1, SLC15A1, MIA2, GLB1L3, ATP5PBP1,
RPS2P45, RP11-268I9.1, AC144530.1, RP11-460G11.2, SLC34A2, DCLRE1C, FCRL5, ZC3H12D, STARD8, ETNK1, SPATA4, TUBGCP4, CYB5R5, AC000367.1, CTD-2554C21.2, NCKAP1L, ARHGAP15, CRX, INO80C, TOB1, MLLT3, SIGLEC10, RP11-386I23.1, PROM2, IGDCC4,
BCL11A, RP11-113D6.10, WTAP, CASP10, MTO1, SOX11, KMT2C, MRLN, CFAP107, AC008072.1, METTL21EP, AP003068.18, IARS2P1, EYA3, ARL17B, SLC30A7, BCORP1, G6PC1, LILRB4, TRIM73, ANKRD10, SFXN2, RASSF6, ZBTB8B, STMN1
